# CREB1

Organism: Homo sapiens
Source: miEAA, NPInter mature

microRNAs (51):
- hsa-miR-106a-3p
- hsa-miR-106b-3p
- hsa-miR-124-3p
- hsa-miR-130a-3p
- hsa-miR-130b-3p
- hsa-miR-17-3p
- hsa-miR-181b-3p
- hsa-miR-182-3p
- hsa-miR-2054
- hsa-miR-20a-3p
- hsa-miR-20b-3p
- hsa-miR-218-1-3p
- hsa-miR-25-3p
- hsa-miR-27b-3p
- hsa-miR-301a-3p
- hsa-miR-301b-3p
- hsa-miR-32-3p
- hsa-miR-330-3p
- hsa-miR-335-3p
- hsa-miR-33a-3p
- hsa-miR-33b-3p
- hsa-miR-346
- hsa-miR-34a-3p
- hsa-miR-34c-3p
- hsa-miR-363-3p
- hsa-miR-3666
- hsa-miR-367-3p
- hsa-miR-369-3p
- hsa-miR-376c-3p
- hsa-miR-4288
- hsa-miR-4295
- hsa-miR-433-3p
- hsa-miR-449a
- hsa-miR-449b-3p
- hsa-miR-454-3p
- hsa-miR-466
- hsa-miR-485-3p
- hsa-miR-493-3p
- hsa-miR-512-3p
- hsa-miR-519d-3p
- hsa-miR-526b-3p
- hsa-miR-543
- hsa-miR-556-3p
- hsa-miR-558
- hsa-miR-632
- hsa-miR-646
- hsa-miR-6835-3p
- hsa-miR-6884-5p
- hsa-miR-92a-1-5p
- hsa-miR-92b-3p
- hsa-miR-93-3p
